Organism: Xenopus tropicalis
Source: Gene Ontology annotations
Aspect: biological process
Evidence codes: IBA biological aspect of ancestor

Genes annotated directly (3):
- ica1 (islet cell autoantigen 1): involved in, IBA
- ptprn (protein tyrosine phosphatase receptor type N): involved in, IBA
- ptprn2 (protein tyrosine phosphatase receptor type N2): involved in, IBA

Further genes annotated to more specific terms (88):
- adcy8 (adenylate cyclase 8 (brain))
- atp13a2 (ATPase cation transporting 13A2)
- baiap3 (BAI1-associated protein 3)
- c2cd2l (C2CD2-like)
- cacna1c (calcium channel, voltage-dependent, L type, alpha 1C subunit)
- cacna1f (calcium channel, voltage-dependent, L type, alpha 1F subunit)
- cacna1s (calcium channel, voltage-dependent, L type, alpha 1S subunit)
- cadps
- cadps2
- cask (calcium/calmodulin-dependent serine protein kinase (MAGUK family))
- cbarp (CACN subunit beta associated regulatory protein)
- chga (chromogranin A)
- crh (corticotropin releasing hormone)
- crh.2 (corticotropin releasing hormone gene 2)
- crhbp (corticotropin releasing hormone binding protein)
- doc2a (double C2 domain alpha)
- doc2b (double C2-like domains, beta)
- drd2 (dopamine receptor D2)
- drd4 (dopamine receptor D4)
- dtnbp1 (dystrobrevin binding protein 1)
- ferry3 (FERRY endosomal RAB5 effector complex subunit 3)
- fmr1 (fragile X messenger ribonucleoprotein 1)
- foxo1 (forkhead box O1)
- gcg (glucagon)
- gck (glucokinase (hexokinase 4))
- gip (gastric inhibitory polypeptide)
- golph3l (golgi phosphoprotein 3-like)
- hcrt (hypocretin (orexin) neuropeptide precursor)
- htr1a (5-hydroxytryptamine (serotonin) receptor 1A, G protein-coupled)
- il1rapl1 (interleukin 1 receptor accessory protein like 1)
- kiss1r (KISS1 receptor)
- kissr2 (G protein-coupled receptor 54)
- LOC100496796 (synaptotagmin-4)
- LOC100497338 (synaptotagmin-1)
- LOC100498032 (somatostatin receptor type 2)
- LOC101733670
- mctp1 (multiple C2 domains, transmembrane 1)
- mctp2 (multiple C2 domains, transmembrane 2)
- npvf (neuropeptide VF precursor)
- pofut3 (protein O-fucosyltransferase 3)
- pofut4 (protein O-fucosyltransferase 4)
- ptger3 (prostaglandin E receptor 3)
- rab26 (RAB26, member RAS oncogene family)
- rab28 (RAB28, member RAS oncogene family)
- rab2b (rab2b, member RAS oncogene family)
- rab33b (RAB33B, member RAS oncogene family)
- rab3d (RAB3D, member RAS oncogene family)
- rala (v-ral simian leukemia viral oncogene homolog A (ras related))
- rap1a (RAP1A, member of RAS oncogene family)
- rap1b (RAP1B, member of RAS oncogene family)
- rapgef4 (Rap guanine nucleotide exchange factor 4)
- rfx3 (regulatory factor X3)
- rhbdf1 (rhomboid 5 homolog 1)
- rhbdf2 (rhomboid 5 homolog 2)
- rims1 (regulating synaptic membrane exocytosis 1)
- rims2 (regulating synaptic membrane exocytosis 2)
- rims3 (regulating synaptic membrane exocytosis 3)
- rph3a (rabphilin 3A)
- rph3al (rabphilin 3A like (without C2 domains))
- scg5 (secretogranin V)
- selenot (selenoprotein T)
- septin4 (septin 4)
- septin5 (septin 5)
- septin5.2 (septin 5 gene 2)
- sergef
- slc38a2 (solute carrier family 38 member 2)
- snca (synuclein alpha)
- sstr5 (somatostatin receptor 5)
- stxbp1 (syntaxin binding protein 1)
- sv2b (synaptic vesicle glycoprotein 2B)
- sv2c (synaptic vesicle glycoprotein 2C)
- syt1 (synaptotagmin 1)
- syt10 (synaptotagmin 10)
- syt11 (synaptotagmin 11)
- syt12 (synaptotagmin 12)
- syt13 (synaptotagmin 13)
- syt15 (synaptotagmin 15)
- syt17 (synaptotagmin 17)
- syt2 (synaptotagmin 2)
- syt3 (synaptotagmin 3)
- syt4 (synaptotagmin 4)
- syt5 (synaptotagmin 5)
- syt6 (synaptotagmin 6)
- syt7 (synaptotagmin 7)
- syt8 (synaptotagmin 8)
- syt9 (synaptotagmin 9)
- tfap2b (transcription factor AP-2 beta)
- uqcc2 (ubiquinol-cytochrome c reductase complex assembly factor 2)

GO term: regulation of secretion
Any process that modulates the frequency, rate or extent of the controlled release of a substance from a cell or a tissue.
Identifier: GO:0051046
Parent terms: is a regulation of transport
Regulates: regulates secretion
Child terms with annotated genes: regulation of peptide secretion (18); positive regulation of secretion (25); negative regulation of secretion (15); regulation of gastric acid secretion (1); regulation of secretion by cell (87)
